# Pseudarthrosis

Organism: Rattus norvegicus
Source: Rat Genome Database disease ontology annotations
Evidence codes: IEP expression pattern; ISO sequence orthology

A pathologic entity characterized by deossification of a weight-bearing long bone, followed by bending and pathologic fracture, with inability to form normal BONY CALLUS leading to existence of the 'false joint' that gives the condition its name. (Dorland, 27th ed)

Genes annotated directly (3):
- Inpp5e (inositol polyphosphate-5-phosphatase E): ISO from ClinVar PMID:15786477
- Nf1 (neurofibromin 1): IEP PMID:8820972
- Tnfrsf13b (TNF receptor superfamily member 13B): ISO from ClinVar PMID:16007086

Further genes annotated to more specific terms (1):
- Met (MET proto-oncogene, receptor tyrosine kinase)

Identifier: DOID:9007769
Synonyms: Pseudarthroses; Pseudoarthroses; Pseudoarthrosis
Parent terms: is a Ununited Fractures
Child terms with annotated genes: Osteofibrous Dysplasia (1)
